Organism: Xenopus tropicalis
Source: Alliance of Genome Resources disease annotations
Evidence codes: IEA electronic annotation

Associated genes (1):
- slc6a4 (solute carrier family 6 (neurotransmitter transporter), member 4): marker via orthology, IEA based on SLC6A4 (Hsa)

Further genes annotated to more specific terms (2):
- dmbt1l (deleted in malignant brain tumors 1 protein like)
- cd68 (CD68 molecule)

Disease: diverticulitis
An intestinal disease characterized by the formation and inflammation of diverticula within the bowel wall.
Identifier: DOID:7475
Synonyms: diverticulitides
Parent terms: is a gastroenteritis; is a intestinal disease; is a Intraabdominal Infections
Child terms with annotated genes: diverticulitis of colon (2)
